Transcription factor: ZNF319 (zinc finger protein 319)
Species: Homo sapiens
Database: ChEA3 tissue library, adipose
Content: genes co-expressed with the factor in samples of this tissue

Co-expressed genes (300):
TAF6 SYDE1 MYPOP HNRNPA0 TCF3 HIRA PIP5K1C ZNF628 ZNF598 CANT1 MEN1 TMEM115 SLC39A13 AKT1S1 U2AF2 MLLT1 SDF4 KHSRP MGAT4B ZNF408 ARHGDIA SCAMP4 ZNF579 RAB11FIP3 DGCR2
ZC3H7B SPATA2 PTBP1 POFUT2 TOLLIP CUEDC1 RAVER1 CHST14 PRKCSH FAM234A TMEM79 CHMP1A TMEM250 SF3A2 CDC42EP1 RELA TSC22D4 EMD SMPD4 SIRT6 LRP10 NDOR1 CARM1 RIC8A SF3B4
TEAD3 BAG6 MOGS AC112497.1 PLXNB2 IRAK1 C11orf68 LEMD2 REXO4 AJM1 WDR5 TMEM240 COMT PRPF19 INPPL1 UPF1 PRAF2 ARHGEF18 TRIM62 COLGALT1 CHERP SCAF1 SOX12 GPR137 ZNF865
TEKTIP1 VARS1 UBALD1 LSM14B SSR4P1 PPP1R18 ARHGAP39 ADAT3 CAPN1 ZYX GNA11 SLC35A2 KLF16 RTL8B STRN4 ZDHHC8 PLOD3 WIZ BCAR1 DDA1 SLC75A1 ZNF768 RAB35 AP3D1 TRMT61A
UBE2J2 CLSTN1 NSMF PPP5C ARFGAP1 SCYL1 BTBD2 RFNG SPINDOC ZDHHC5 TMEM184B ARSA ARF1 ZCCHC3 EFEMP2 CCDC137 KLHL17 MTSS2 MED25 MARVELD1 RTL8C ADAMTS13 HM13 DAPK3 SCRIB
CDC42EP5 GANAB DOHH TRAF2 PIK3R2 CPLANE2 ZNF512B PPP6R1 SPRN YIPF3 ZBTB12 MAFG CDR2L RRS1 RELL2 IRF2BP1 FKRP SZRD1 CLCN7 C1QTNF12 RAI1 DAP GPAA1 CNP EHD1
MEIS3P1 SLC45A1 FBRS RPLP1 PTDSS2 HOMER3 IKBKG RNH1 DNAAF5 CHID1 ELK1 NLGN2 SART1 TMEM214 RBCK1 AXIN1 PUF60 FBXL12 FZR1 SERPINH1 VAV2 SGSH IDUA SH3GL1 C8orf58
RBM42 TGFB1I1 SLC9A1 ANKRD52 HSPB1 CFAP184 ATG4B MBOAT7 SCARF2 FAAP100 MEIS3P2 ENTR1 ZC3H3 RNF187 COASY EVI5L TSPAN17 SH3BP5L NDST1 TAX1BP3 C17orf100 TMUB1 SLC35B2 ATP13A1 POLR3H
ZNF668 ACTN1 NAGLU NRSN2 P4HB EMILIN1 MRTFA NELFB TRIM28 CSNK1G2 SLC39A7 PRRC2A CCDC102A MAP2K2 RP4-583P15.15 ENTREP3 TELO2 GNB3 GLIS2 CPTP CENPB NACC1 YIPF2 BAX GMEB2
TAB1 CHST10 NT5DC2 GGT7 SPSB2 CHPF2 KLC2 ACD RING1 ZNF784 MPG ATP13A2 SPATC1L GPC1 CTB-50L17.10 CBX4 NAT14 CSK SNX8 TM9SF1 SEC61A1 CTDP1 A4GALT CRTC1 ADAMTS7
GIPC1 TICAM1 ERCC2 GNB2 CORO1B SMARCB1 LMAN2 ANKRD34A PLCB3 PLXNA3 SSBP4 REEP4 CYTH3 MNMIP1 PDLIM4 INTS1 NAB2 ITM2C UBE2Z FLII SLC38A10 CSF1 KIAA2013 SLC27A4 CACTIN
ATXN7L3 FBXW9 MED29 B3GNT8 ZNF296 LLGL1 GRIN2D OSBPL5 PFN1 SUPT5H RANBP3 TMED9 TNFRSF1A C11orf24 UBQLN2 EEFSEC RAB11FIP5 LMF2 FAM53A CSNK1D CAD RP13-608F4.5 GNA12 TATDN2 TFG
